Organism: Homo sapiens
Source: GenCC gene-disease validity submissions

Genes (1):
- SHANK3 (SH3 and multiple ankyrin repeat domains 3): strong (autosomal dominant, Ambry Genetics); definitive (autosomal dominant, ClinGen) PMID:21606927 PMID:23758760; strong (autosomal dominant, Labcorp Genetics (formerly Invitae)) PMID:17999366 PMID:22573675; strong (autosomal dominant, Laboratory for Molecular Medicine); 2 more

Disease: Phelan-McDermid syndrome
Identifier: MONDO:0011652
